# NONHSAG020729

Organism: Homo sapiens
Source: miEAA, NPInter mature

microRNAs (4):
hsa-miR-449a hsa-miR-449b-3p hsa-miR-34c-5p hsa-miR-34a-3p
